PFOCR Pathway Figure Associations 2023
Organism: Homo sapiens
Source: Harmonizome

PMC3098671__F2: ATF4, ATF6, XBP1
  Endoplasmic-Reticulum Calcium Depletion and Disease (Pathway Figure Optical Character Recognition, )
PMC2784025__F8: APAF1, CASP3, CASP9, NEUROD6, XIAP
  Proposed model of the underlying mechanism by which NeuroD6 may bridge neuronal differentiation to survival (Pathway Figure Optical Character Recognition, )
PMC1550774__F6: EBF1, EBF2, EDF1
  The role of EIN5 in the ethylene signal transduction pathway (Pathway Figure Optical Character Recognition, )
PMC3191732__F1: COCH, LTA, PGD, PGF
  Cyclooxygenase pathway of AA metabolism (Pathway Figure Optical Character Recognition, )
PMC2831538__F3: ATG12, BNIP3, MTOR, TSC1, TSC2
  Autophagy regulation in response to stress (Pathway Figure Optical Character Recognition, )
PMC3087924__F1: IRGM, MTOR, STAT3, STAT6
  Autophagy in macrophages (Pathway Figure Optical Character Recognition, )
PMC219483__F1: CBS, DHFR, FPGS, GSS, MTHFR
  Biochemical pathways of TSH and folate metabolism in Leishmania (Pathway Figure Optical Character Recognition, )
PMC3166863__F5: CCN2, NPHP4, TAFAZZIN
  NPHP4 antagonizes the Hippo pathway (Pathway Figure Optical Character Recognition, )
PMC2844177__F9: DCT, MC1R, MITF, TYR, USF1
  P38 MAPK signal transduction in melanogenesis (Pathway Figure Optical Character Recognition, )
PMC2013861__F4: EGFR, RXFP1, RXFP2, RXFP3, RXFP4, SRC
  Signalling pathways activated by the RXFPs (Pathway Figure Optical Character Recognition, )
PMC3149005__F6: ATF4, ATF6, RET
  Summary of the UPR pathway in rotavirus infected cells (Pathway Figure Optical Character Recognition, )
PMC2671717__F7: CP, INS, UPRT
  Schematic Overview of Pyrimidine de Novo Synthesis, Salvage, and Degradation.Nucleotides synthesized de novo enter the nucleotide pool and become further converted to nucleic acids and other metabolic intermediates (Pathway Figure Optical Character Recognition, )
PMC1551980__F3: CYLD, MYD88, TAB2, TRAF6
  Ubiquitin Signaling in the NFKB Pathway (Pathway Figure Optical Character Recognition, )
PMC2840670__F1: EGF, EGFR, TGFA
  K-ras mutation governs the effects of inhibition of epidermal growth factor receptor (EGFR) on the Ras/Raf/Mek signaling pathway (Pathway Figure Optical Character Recognition, )
PMC3035979__F2: CAV3, PLN, PPID, TNC
  Gene expression profile (Pathway Figure Optical Character Recognition, )
PMC2588608__F2: ACAN, DDT, HP
  Pathway Annotation and Summary Hit Table (Pathway Figure Optical Character Recognition, )
PMC2727884__F2: EGFR, PDGFB, PDGFRB, TGFA, VHL
  Mechanism of action of sorafenib (Pathway Figure Optical Character Recognition, )
PMC20092__F5: CRK, GRB2, JUN
  A model for the v-Crk-mediated signaling pathway (Pathway Figure Optical Character Recognition, )
PMC1955758__F2: BAD, BAX, FADD, FAS, RNASEL
  How both apoptotic death and immunity may be triggered by dsRNA (Pathway Figure Optical Character Recognition, )
PMC3033586__F2: APC, CD44, LGR5
  Wnt pathway and its regulation of Beta-catenin in stem cells and cancer (Pathway Figure Optical Character Recognition, )
PMC3157841__F1: AKT1, AKT2, IST1, PDK1, SGK1
  Expression Level Drives the Pattern of Selective Constraints along the Insulin/Tor Signal Transduction Pathway in Caenorhabditis (Pathway Figure Optical Character Recognition, )
PMC3186860__F7: BAX, MMP9, NOTCH1
  Notch1 Regulates the Effects of Matrix Metalloproteinase-9 on Colitis-Associated Cancer in Mice (Pathway Figure Optical Character Recognition, )
PMC150381__F2: CDK2, CDK4, CDK6, KRAS, SMAD4
  Interplay of the major genetic alteration in pancreatic carcinoma with the cell cycle (Pathway Figure Optical Character Recognition, )
PMC2994033__F1: CYLD, FADD, TRADD, TRAF2
  Signaling complexes are induced by TNFA to mediate NFKB activation, apoptosis, and necroptosis (Pathway Figure Optical Character Recognition, )
PMC1899924__F8: FURIN, MMP2, TNF
  Signaling pathways activated by mitogenic concentrations of TNFA and roles of furin, MT1-MMP, and MMP2 in the activation of the nSMase in mesenchymal cells (Pathway Figure Optical Character Recognition, )
PMC1572165__F3: BAD, BAX, CDH5, IFNG
  Schematic drawing that shows the importance of cell-to-cell and cell-to-matrix-interactions in endothelial cell survival (Pathway Figure Optical Character Recognition, )
PMC1475580__F1: ATM, ATR, ATRIP
  Sequence of events in ATM→ATR dependent signaling of DSBs in S/G2 cells (Pathway Figure Optical Character Recognition, )
PMC3128772__F6: GFAP, HEY1, JAG1, NOTCH1, NOTCH3, TGFB1
  Cell signaling between rNSCs and hMSCs in coculture (Pathway Figure Optical Character Recognition, )
PMC2559911__F7: INS, PDK1, SHC1
  Model for the function of SHC-1 in IIS and JNK signaling (Pathway Figure Optical Character Recognition, )
PMC3011046__F2: CEPT1, FAS, PPARA
  FAS generates an endogenous ligand for PPARA in liver (Pathway Figure Optical Character Recognition, )
